Organism: Homo sapiens
Source: Enrichr library Jensen TISSUES
Set type: genes or proteins expressed in a tissue or cell type
Resource: http://tissues.jensenlab.org/

Genes (15):
WNT4, TINAG, NAALADL2, MECR, SIX2, PAX8, PAX2, GDNF, KIF26B, WDR19, SALL1, ALDH8A1, TIE1, MFNG, WT1

Gene set: Metanephron
